glycogen metabolic process
Xenopus tropicalis, Gene Ontology annotations

The chemical reactions and pathways involving glycogen, a polydisperse, highly branched glucan composed of chains of D-glucose residues in alpha-(1->4) glycosidic linkage, joined together by alpha-(1->6) glycosidic linkages.

Identifier: GO:0005977
Synonyms: glycogen metabolism
Parent terms: is a energy reserve metabolic process; is a glucan metabolic process
Child terms with annotated genes: glycogen biosynthetic process (10); glycogen catabolic process (15)
Aspect: biological process
Evidence codes: IBA biological aspect of ancestor; IEA electronic annotation

Genes annotated directly (3):
- phkg1 (phosphorylase kinase, gamma 1 (muscle)): acts upstream of or within, IEA | involved in, IBA
- phkg2 (phosphorylase kinase, gamma 2 (testis)): acts upstream of or within, IEA | involved in, IBA
- ugp2 (UDP-glucose pyrophosphorylase 2): involved in, IBA

Genes annotated directly: acts upstream of or within, IEA (6):
- LOC105948139 (phosphorylase b kinase regulatory subunit alpha, skeletal muscle isoform)
- pygl (phosphorylase, glycogen, liver)
- ppp1r3c (protein phosphatase 1, regulatory (inhibitor) subunit 3C gene 1)
- phka2l (phosphorylase b kinase regulatory subunit alpha, skeletal muscle isoform-like)
- phka1 (phosphorylase kinase, alpha 1 (muscle))
- phkb (phosphorylase kinase, beta)

Further genes annotated to more specific terms (21):
- agl (amylo-alpha-1,6-glucosidase and 4-alpha-glucanotransferase)
- atg12 (autophagy related 12)
- atg2a (autophagy related 2A)
- atg2b (autophagy related 2B)
- atg3 (autophagy related 3)
- epm2a (epilepsy, progressive myoclonus type 2A, Lafora disease (laforin))
- gaa (alpha glucosidase)
- gbe1 (glucan (1,4-alpha-), branching enzyme 1)
- gyg1 (glycogenin 1)
- gyg2 (glycogenin 2)
- gys1 (glycogen synthase 1)
- gys2 (glycogen synthase 2)
- pygb (''pygb''glycogen phosphorylase B)
- pygm (phosphorylase, glycogen, muscle)
- rb1cc1 (RB1 inducible coiled-coil 1)
- stbd1 (starch binding domain 1)
- vax2 (ventral anterior homeobox 2)
- wdr45 (WD repeat domain 45)
- wdr45b (WD repeat domain 45B)
- wipi1 (WD repeat domain, phosphoinositide interacting 1)
- wipi2 (WD repeat domain, phosphoinositide interacting 2)
